Organism: Homo sapiens
Source: Harmonizome dataset CTD Gene-Chemical Interactions
Set type: chemical
Association: gene-chemical associations by manual literature curation
Measurement: association by literature curation

Genes (21):
PTGR1, TNF, MAPK1, CYP1A1, PARP1, NFKBIA, MAPK8, HAT1, SHBG, MAPK14, AFP, RELA, CASP3, NOS2, MAPK3, CASP9, AR, CASP8, IL6, MYC, CYP1A2

Gene set: Chalcone
A member of the class of chalcones that is acetophenone in which one of the methyl hydrogens has been replaced by a benzylidene group. (Chemical Entities of Biological Interest Ontology, CHEBI_27618)
Link: http://ctdbase.org/detail.go?type=chem&acc=D002599
